Organism: Homo sapiens
Source: Harmonizome dataset GO Biological Process Annotations 2025
Set type: biological process
Association: gene-biological process associations from curated gene annotations
Measurement: association by literature curation

Genes (105):
AFF2, AHNAK, AHNAK2, AKAP17A, ATXN7, ATXN7L3, BRDT, CCNL1, CCNL2, CDK11A, CDK11B, CELF1, CLK3, CLK4, COLEC11, CWC22, DYRK1A, ENY2, ERN1, ESRP1, ESRP2, FAM50A, FASTK, FUS, GRSF1,
HABP4, HNRNPA1, HNRNPF, HNRNPH1, HNRNPH2, HNRNPH3, HNRNPK, HNRNPL, HNRNPLL, HSPA1A, ILDR1, ILDR2, JMJD6, KAT2A, KAT2B, KHDRBS1, LARP7, MBNL1, MBNL2, MBNL3, METTL16, METTL4, MYOD1, PIK3R1, POLR2A,
PQBP1, PRX, PTBP1, PTBP2, PTBP3, QKI, RBM12, RBM12B, RBM20, RBM22, RBM23, RBM38, RBM39, RBMY1C, RPS13, RPS26, RRP1B, SETX, SF1, SF3B3, SF3B5, SGF29, SLC38A2, SNRNP70, SON,
SRPK1, SRPK2, SRRM1, SRRM4, SRSF1, SRSF10, SRSF3, SUPT20H, SUPT3H, SUPT7L, TADA1, TADA2B, TADA3, TAF10, TAF12, TAF5L, TAF6L, TAF9, TELO2, TIA1, TMBIM6, TRA2B, TRRAP, U2AF2, USP22,
YTHDC1, ZC3H10, ZNF326, ZNF638, ZPR1

Gene list: regulation of RNA splicing
Any process that modulates the frequency, rate or extent of RNA splicing, the process of removing sections of the primary RNA transcript to remove sequences not present in the mature form of the RNA and joining the remaining sections to form the mature form of the RNA. (Gene Ontology, GO_0043484)
Link: http://amigo.geneontology.org/amigo/term/GO:0043484
